# all-trans-retinyl-palmitate hydrolase, 11-cis retinol forming activity

Organism: Macaca mulatta
Source: Gene Ontology annotations
Aspect: molecular function
Evidence codes: IEA electronic annotation

Catalysis of the reaction: H2O + all-trans-retinyl palmitate = 11-cis-retinol + H+ + palmitate.

Genes annotated directly (1):
- RPE65 (retinoid isomerohydrolase RPE65): enables, IEA

Identifier: GO:0052884
Parent terms: is a retinyl-palmitate esterase activity
